bladder urothelial carcinoma
Rattus norvegicus, Rat Genome Database disease ontology annotations

A bladder carcinoma that has material basis in transitional cells located in the lining of the bladder.

Identifier: DOID:4006
Parent terms: is a transitional cell carcinoma; is a bladder carcinoma
Evidence codes: IEP expression pattern; ISO sequence orthology

Genes annotated directly (6):
- Actl7a (actin-like 7a): ISO PMID:29058301
- Birc5 (baculoviral IAP repeat-containing 5): disease progression, ISO PMID:31964418
- Birc7 (baculoviral IAP repeat-containing 7): disease progression, ISO PMID:31964418
- Ca2 (carbonic anhydrase 2): IEP PMID:28004470 | severity, ISO PMID:28004470
- Fgfr3 (fibroblast growth factor receptor 3): severity, ISO PMID:28507621
- Kdm6a (lysine demethylase 6A): susceptibility, ISO PMID:30352907
